# positive regulation of cold-induced thermogenesis

Organism: Sus scrofa
Source: Gene Ontology annotations
Aspect: biological process
Evidence codes: IBA biological aspect of ancestor; IEA electronic annotation

Any process that activates or increases the frequency, rate or extent of cold-induced thermogenesis.

Genes annotated directly (3):
- TRPM8 (transient receptor potential cation channel subfamily M member 8): involved in, IBA; IEA
- UCP2 (uncoupling protein 2): involved in, IBA; IEA
- UCP3 (uncoupling protein 3): involved in, IBA

Genes annotated directly: involved in, IEA (55):
HSF1 KDM3A HDAC3 DBH IRF4 ELOVL6 CNOT3 CCR2 TSHR JAK2 CPT2 ZBTB7B CMKLR1 KDM6B DECR1 PRLR ADRB2 MFN2 GPR3 PHOX2B SYK PDGFC KDM1A FH IL13
OXT VEGFA G0S2 LEP KSR2 GHRL ADRB1 PRKAB2 LCN2 FABP4 PTH2R GATM PPARGC1B OXTR OGT GRB10 EBF2 ZNF516 LEPR SMARCA4 IL18 LETMD1 ESRRG EPAS1 GNAS
HCRT PPARGC1A DYNC1H1 HADH GJA1

Identifier: GO:0120162
Parent terms: is a positive regulation of multicellular organismal process; is a regulation of cold-induced thermogenesis
Regulates: positively regulates cold-induced thermogenesis
